Organism: Rattus norvegicus
Source: Alliance of Genome Resources disease annotations
Evidence codes: IEA electronic annotation

Associated genes (1):
- Notch3 (notch receptor 3): implicated via orthology, IEA based on NOTCH3 (Hsa)

Disease: lateral meningocele syndrome
A syndrome characterized by facial anomalies, hyperextensibility, hypotonia, and meningocele-related neurologic dysfunction that has material basis in heterozygous mutation in the NOTCH3 gene on chromosome 19p13.12.
Identifier: DOID:0111343
Synonyms: Lehman syndrome; LMNS; LMS
Parent terms: is a autosomal dominant disease; is a meningocele; is a syndrome; is a Multiple Abnormalities
